Organism: Homo sapiens
Source: ChEA3 tissue library, lung
Content: genes co-expressed with the factor in samples of this tissue

Co-expressed genes (300):
KRT223P, TCAP, STARD3, NMUR2, GRB7, ORMDL3, PSMD3, ERBB2, PGAP3, MIEN1, CSN3, CTB-60B18.6, CGB3, RPL19, CGB5, CACNG6, NOC2LP1, SMIM45, FBLL1, PCSK1N, TMEM54, OR7E14P, CDKN2A, PRKCG, CST6,
PMEPA1, LSR, NRG3, THEM6, CGB8, MVD, CTB-60B18.17, TESC, FGFR4, RP11-496I2.8, KRT23, MRPL42P4, PRSS33, CLDN23, GSDMB, GPAA1, GDF1, LRRC37A11P, LGALS4, PXMP2, BAIAP2L2, MROH6, CDT1, ASPHD1, CTB-60B18.15,
PLAAT3, RP11-370B6.1, RECQL4, BOP1, PADI1, PGP, ABHD16B, RPL8, ODAM, VGLL1, DHRS11, SMARCE1, FAHD2P1, SLC22A14, LTO1P1, PRRT4, SLC52A2, NT5DC2, CCHCR1, UGT1A10, HSF1, ADRA1B, KHDRBS3, SDF2L1, C8orf82,
SLC25A1, DIO3, RERGL, RP11-434D2.10, PPDPF, GTF2H4, CDC37P1, DBNDD1, WNT7A, TMEM238, ONECUT2, KRT10, SLC25A10, RALY, PRSS22, PODXL2, KRT8P12, CDC6, PCGF2, OR7E91P, EIF3C, GPRC5B, CITED4, NPC1L1, SLC41A3,
CERS1, EBP, GABRP, MED24, SERPINA4, CBLC, FXYD5, RPUSD1, CCDC106, PAF1, CISD3, MZT2B, NELFE, PGBD5, AC104534.3, CTXN1, GTSF1, CGREF1, TMEM38A, CRIP3, SPNS2, YDJC, CASC3, SLC2A4RG, NCAPH2,
KRT19, ERAS, CLDN3, PYCR3, HIP1R, KRT10-AS1, GJB1, AXIN1, ADAP1, TNFRSF12A, TSR3, CGB7, LL0XNC01-240C2.1, CSPG5, RP11-1070B7.2, RPS10, NFKBIB, THRA, MRPL45, FBL, RTN4R, RP11-40F6.1, PFDN6, MLST8, RPS26P45,
CPTP, DHCR7, ACAT2, JPT1, MVK, GALNT14, TBC1D3L, SMARCB1, POLR2H, CHMP4B, ERI3, SLC29A2, PDRG1, SHARPIN, SERPINA3, ZNF861P, EIF4EBP1, FAM149A, RPS2, LEMD2, RP11-259G18.2, ARHGAP23, OR10H1, MANF, TMEM270,
MGAT4B, TINAGL1, VEGFB, GCAT, POC1A, B4GALT7, GET4, GFUS, RPSAP70, RMI2, RP11-546B8.6, NEU1, HMSD, E2F1, CENPM, C1QL4, CGB2, GCSH, SCRIB, LINC03040, LMAN2, LRRC20, CBS, ZNF48, TRNP1,
MRPL23, RAPGEFL1, VARS1, PRR36, TMUB1, GSPT2, SNRPD3, AC009014.3, RASAL1, RANGAP1, PHGDH, RPS19BP1, TMEM207, FAM241B, ADRM1, CHLSN, SLC25A39, EEF1D, SLC17A9, NRTN, PTOV1, PPP1R14B, TRMT61A, PUF60, PCBD1,
RPL23, C8orf88, PCDH1, NEFL, POMGNT2, ATOX1, MACROD1, SERPINA5, METRN, RFC4, SMIM22, PVR, TMEM151A, CLTB, RP11-326A19.5, BAMBI, MRPL28, KLHDC3, KIFC2, TFAP2B, ZNF865, EEFSEC, TEDC2, NAPRT, ZNF205,
COL2A1, PRRG2, HDHD5, APOL1, MSX2, NFKBIL1, RP1-139D8.6, PALM3, PPP4C, EEF1A2, FLOT1, NOC4L, LAD1, TINAG, RASSF7, FDPS, DNAJB11, SNRPA, TIMM17B, ADCK5, CADM4, NALF2, EEPD1, CLDN9, SARS2,
ZSWIM9, MRPS34, CEP131, MMP15, MARCKSL1, NUBP2, CT83, CAPZA3, KCNS1, NAT14, DVL1, RP11-392E22.3, KIFC1, ADM2, TBL3, C3P1, CTSV, RP11-520H14.1, ATAD3A, PHB1, SCX, STK32C, BRSK2, RP11-83M16.4, BAG6

Transcription factor: TLX3 (T cell leukemia homeobox 3)
